Organism: Drosophila melanogaster
Source: Gene Ontology annotations
Aspect: molecular function
Evidence codes: EXP inferred from experiment; IDA direct assay; IEA electronic annotation; ISS sequence or structural similarity

Genes annotated directly (5):
- HDAC3: enables, IEA
- HDAC4: enables, IDA PMID:16137856; IEA
- HDAC11: enables, IEA; ISS
- HDAC1: enables, EXP PMID:11571273; EXP PMID:28245922; IEA
- HDAC6: enables, IEA

GO term: histone deacetylase activity, hydrolytic mechanism
Catalysis of the reaction: H2O + N6-acetyl-L-lysyl-[histone] = acetate + L-lysyl-[histone].
Identifier: GO:0141221
Synonyms: histone deacetylase activity, NAD-independent
Parent terms: is a histone deacetylase activity; is a hydrolase activity, acting on carbon-nitrogen (but not peptide) bonds, in linear amides
Child terms with annotated genes: histone H4K16 deacetylase activity, hydrolytic mechanism (3); histone H4K12 deacetylase activity, hydrolytic mechanism (3); histone H4K5 deacetylase activity, hydrolytic mechanism (3); histone H4K8 deacetylase activity, hydrolytic mechanism (3)
